cerebellar atrophy, visual impairment, and psychomotor retardation
Xenopus tropicalis, Alliance of Genome Resources disease annotations

A syndrome that is characterized by cerebellar atrophy, visual impairment and psychomotor retardation and that has material basis in homozygous mutation in the EMC1 gene on chromosome 1p36.

Identifier: DOID:0081276
Synonyms: CAVIPMR; EMC1-RELATED CONDITION; EMC1-RELATED DISORDER
Parent terms: is a autosomal recessive disease; is a syndrome; is a Vision Disorders; is a Psychomotor Disorders; is a primary cerebellar degeneration
Evidence codes: IEA electronic annotation

Associated genes (1):
- emc1 (ER membrane protein complex subunit 1): implicated via orthology, IEA based on EMC1 (Dme), EMC1 (Hsa)
